# CAD1 (Cad1p)

Organism: Saccharomyces cerevisiae
Source: TFLink, small-scale evidence

Targets (23):
- CCC1 (Ccc1p): tag visualisation by luciferase assay [Yeastract]; PMID 25368382, 24170807
- CHS1 (chitin synthase CHS1): array technology/partial DNA sequence identification by hybridization,quantitative reverse transcription pcr [Yeastract]; PMID 26296316, 20385592, 24170807
- FRM2 (type II nitroreductase): array technology/partial DNA sequence identification by hybridization,chromatin immunoprecipitation array,northern blot,quantitative reverse transcription pcr [Yeastract]; PMID 12399584, 26296316, 17187783, 24170807, 15575969
- GAT2 (Gat2p): tag visualisation by enzyme assay [Yeastract]; PMID 23223039, 24170807
- GPX2 (glutathione peroxidase GPX2): quantitative reverse transcription pcr [Yeastract]; PMID 26296316, 24170807
- HAP4 (transcription factor HAP4): tag visualisation by enzyme assay [Yeastract]; PMID 23223039, 24170807
- HSP31 (glutathione-independent methylglyoxalase): chromatin immunoprecipitation array,tag visualisation by enzyme assay [Yeastract]; PMID 27984092, 15343339, 18287073, 24170807
- MGA1 (Mga1p): chromatin immunoprecipitation array,tag visualisation by enzyme assay [Yeastract]; PMID 23223039, 24170807, 16709784
- MSN4 (stress-responsive transcriptional activator MSN4): tag visualisation by enzyme assay [Yeastract]; PMID 23223039, 24170807
- NCE102 (Nce102p): tag visualisation by enzyme assay [Yeastract]; PMID 23223039, 24170807
- OSI1 (Osi1p): chromatin immunoprecipitation array,reverse transcription pcr [Yeastract]; PMID 15343339, 29034432, 24170807
- PDR5 (ATP-binding cassette multidrug transporter PDR5): tag visualisation by enzyme assay [Yeastract]; PMID 8821655, 24170807
- PRR2 (serine/threonine protein kinase PRR2): tag visualisation by enzyme assay [Yeastract]; PMID 23223039, 24170807
- RHO3 (Rho family GTPase RHO3): chromatin immunoprecipitation array,tag visualisation by enzyme assay [Yeastract]; PMID 23223039, 24170807, 16709784
- RHO4 (Rho family GTPase RHO4): tag visualisation by enzyme assay [Yeastract]; PMID 23223039, 24170807
- RHO5 (Rho family GTPase RHO5): chromatin immunoprecipitation array,tag visualisation by enzyme assay [Yeastract]; PMID 23223039, 24170807, 16709784
- RLM1 (Rlm1p): array technology/partial DNA sequence identification by hybridization,chromatin immunoprecipitation array,quantitative reverse transcription pcr [Yeastract]; PMID 26296316, 20385592, 18287073, 24170807
- SCT1 (bifunctional glycerol-3-phosphate/glycerone-phosphate O-acyltransferase SCT1): tag visualisation by enzyme assay [Yeastract]; PMID 23223039, 24170807
- SLT2 (mitogen-activated serine/threonine-protein kinase SLT2): quantitative reverse transcription pcr [Yeastract]; PMID 26296316, 24170807
- SNQ2 (ATP-binding cassette transporter SNQ2): array technology/partial DNA sequence identification by hybridization,tag visualisation by enzyme assay [Yeastract]; PMID 20385592, 8821655, 24170807
- SRX1 (sulfiredoxin): chromatin immunoprecipitation array,tag visualisation by enzyme assay [Yeastract]; PMID 12399584, 15343339, 16709784, 24170807, 12006656
- TRX1 (thioredoxin TRX1): array technology/partial DNA sequence identification by hybridization,quantitative reverse transcription pcr [Yeastract]; PMID 26296316, 20385592, 24170807
- TRX2 (thioredoxin TRX2): array technology/partial DNA sequence identification by hybridization,quantitative reverse transcription pcr [Yeastract]; PMID 26296316, 20385592, 24170807
